# sperm axoneme assembly

Organism: Xenopus tropicalis
Source: Gene Ontology annotations
Aspect: biological process
Evidence codes: IBA biological aspect of ancestor; IEA electronic annotation; ISS sequence or structural similarity

The assembly and organization of the sperm flagellar axoneme, the bundle of microtubules and associated proteins that forms the core of the eukaryotic sperm flagellum, and is responsible for movement.

Genes annotated directly (4):
- cfap44 (cilia and flagella associated protein 44): acts upstream of or within, IEA | involved in, IBA
- dnah12 (dynein, axonemal, heavy chain 12): acts upstream of or within, IEA
- drc7 (dynein regulatory complex subunit 7): acts upstream of or within, ISS
- cfap157 (cilia and flagella associated protein 157): acts upstream of or within, ISS | involved in, IBA

Genes annotated directly: involved in, IBA (11):
ttll5, iqcg, ttll1, tpgs1, cfap47, ttc12, cfap65, armc2, cfap43, cfap206, spef2

Identifier: GO:0007288
Parent terms: is a developmental process involved in reproduction; is a axoneme assembly; part of sperm flagellum assembly
